Organism: Homo sapiens
Source: miEAA, GO Annotations indirect mature

microRNAs (103):
hsa-miR-10a-5p, hsa-miR-1228-3p, hsa-miR-125a-5p, hsa-miR-126-5p, hsa-miR-1271-3p, hsa-miR-1277-5p, hsa-miR-1343-3p, hsa-miR-140-3p, hsa-miR-1468-3p, hsa-miR-186-5p, hsa-miR-193a-3p, hsa-miR-193b-3p, hsa-miR-1976, hsa-miR-199a-3p, hsa-miR-203a-3p, hsa-miR-20a-5p, hsa-miR-2110, hsa-miR-214-3p, hsa-miR-23a-5p, hsa-miR-23b-5p, hsa-miR-2681-3p, hsa-miR-30a-5p, hsa-miR-30b-5p, hsa-miR-30c-5p, hsa-miR-30d-5p,
hsa-miR-30e-5p, hsa-miR-3153, hsa-miR-3163, hsa-miR-3190-5p, hsa-miR-325, hsa-miR-33a-5p, hsa-miR-33b-5p, hsa-miR-3613-3p, hsa-miR-3662, hsa-miR-3680-3p, hsa-miR-371b-5p, hsa-miR-373-5p, hsa-miR-374b-3p, hsa-miR-377-3p, hsa-miR-3926, hsa-miR-421, hsa-miR-4271, hsa-miR-4279, hsa-miR-4280, hsa-miR-4282, hsa-miR-4325, hsa-miR-433-3p, hsa-miR-4476, hsa-miR-4480, hsa-miR-4493,
hsa-miR-450b-5p, hsa-miR-4524a-5p, hsa-miR-4524b-5p, hsa-miR-4667-5p, hsa-miR-4700-5p, hsa-miR-4722-3p, hsa-miR-4725-3p, hsa-miR-4731-5p, hsa-miR-4753-5p, hsa-miR-4775, hsa-miR-4795-3p, hsa-miR-496, hsa-miR-497-3p, hsa-miR-507, hsa-miR-520g-3p, hsa-miR-520h, hsa-miR-548aj-5p, hsa-miR-548aw, hsa-miR-548f-5p, hsa-miR-548g-5p, hsa-miR-548s, hsa-miR-548x-5p, hsa-miR-550a-3-5p, hsa-miR-550a-5p, hsa-miR-550b-2-5p,
hsa-miR-557, hsa-miR-590-3p, hsa-miR-616-5p, hsa-miR-660-3p, hsa-miR-664a-3p, hsa-miR-6727-3p, hsa-miR-6733-5p, hsa-miR-6739-5p, hsa-miR-6742-3p, hsa-miR-6747-3p, hsa-miR-6778-3p, hsa-miR-6780b-5p, hsa-miR-6783-3p, hsa-miR-6791-3p, hsa-miR-6829-3p, hsa-miR-6836-3p, hsa-miR-6852-5p, hsa-miR-6876-5p, hsa-miR-7154-5p, hsa-miR-7703, hsa-miR-8060, hsa-miR-8089, hsa-miR-877-5p, hsa-miR-888-5p, hsa-miR-892b,
hsa-miR-92a-3p, hsa-miR-939-3p, hsa-miR-96-3p

microRNA set: regulation of DNA replication origin binding (GO:1902595)
